Organism: Homo sapiens
Source: Harmonizome dataset PFOCR Pathway Figure Associations 2023
Set type: pathway

Genes (7):
- TRAF2 (TNF receptor associated factor 2)
- TRADD (TNFRSF1A associated via death domain)
- FADD (Fas associated via death domain)
- CASP3 (caspase 3)
- TNF (tumor necrosis factor)
- CASP9 (caspase 9)
- BID (BH3 interacting domain death agonist)

Set: PMC2631033__F1
Tumor necrosis factor and cancer, buddies or foes? (Pathway Figure Optical Character Recognition, )
Study: PMC2631033
Link: https://pfocr.wikipathways.org/figures/PMC2631033__F1.html
